GO term: canonical Wnt signaling pathway
Species: Danio rerio
Database: Gene Ontology annotations
Description: A type of Wnt signaling pathway in which Wnt binding to its receptor on the surface of a target cell results in the by propagation of the molecular signals via beta-catenin, and end with a change in transcription of target genes. In this pathway, the activated receptor signals via downstream effectors that result in the inhibition of beta-catenin phosphorylation, thereby preventing degradation of beta-catenin. Stabilized beta-catenin can then accumulate and travel to the nucleus to trigger changes in transcription of target genes.
Identifier: GO:0060070
Synonyms: canonical Wnt receptor signaling pathway; canonical Wnt-activated signaling pathway; Wnt receptor signaling pathway through beta-catenin; Wnt receptor signaling pathway via beta-catenin; Wnt receptor signalling pathway through beta-catenin
Parent terms: is a Wnt signaling pathway
Aspect: biological process
Evidence codes: IBA biological aspect of ancestor; IDA direct assay; IEA electronic annotation; IGI genetic interaction; IMP mutant phenotype; ISS sequence or structural similarity

Genes annotated directly (16):
- bcl9 (BCL9 transcription coactivator): involved in, IEA
- bcl9l (bcl9 like): involved in, IEA; IBA
- ctnnb1 (catenin beta 1): involved in, IDA (part of dorsal/ventral pattern formation) PMID:30467143; IBA
- dixdc1a (DIX domain containing 1a): acts upstream of or within, IDA PMID:12526749; IDA PMID:15857680 | involved in, IBA
- dock4a (dedicator of cytokinesis 4a): acts upstream of or within, IMP PMID:18641688
- dot1l (DOT1 like histone lysine methyltransferase): acts upstream of or within, IMP (part of cellular homeostasis; occurs in intestinal bulb) PMID:21103407
- dvl3a (dishevelled segment polarity protein 3a): acts upstream of or within, IDA PMID:11237468 | involved in, IBA
- lef1 (lymphoid enhancer binding factor 1): acts upstream of or within, IMP PMID:11784107; IGI with lef1, ZFIN:ZDB-MRPHLNO-071205-3 PMID:16890162; IMP PMID:21862557; IMP PMID:22373574
- lrp5 (low density lipoprotein receptor-related protein 5): acts upstream of or within, IMP PMID:19801552 | involved in, IEA
- mllt10 (MLLT10 histone lysine methyltransferase DOT1L cofactor): acts upstream of or within, IMP (part of cellular homeostasis; occurs in intestinal bulb) PMID:21103407
- nup62l (nucleoporin 62 like): acts upstream of or within, IMP (part of negative regulation of apoptotic process) PMID:31492028
- psen1 (presenilin 1): acts upstream of or within, IMP PMID:23345232
- reck (reversion-inducing-cysteine-rich protein with kazal motifs): involved in, ISS
- tmem88a (transmembrane protein 88 a): acts upstream of or within negative effect, IGI with tmem88b PMID:39872065; IMP PMID:39872065
- tmem88b (transmembrane protein 88 b): acts upstream of or within negative effect, IGI with tmem88a PMID:39872065; IMP PMID:39872065
- wnt8a (wingless-type MMTV integration site family, member 8a): acts upstream of or within, IMP (part of anterior/posterior pattern specification) PMID:22100263; IMP PMID:23987510 | involved in, IMP (part of dorsal/ventral axis specification) PMID:18762581; IMP (part of neural crest cell fate specification) PMID:20685732; IBA; IEA

Genes annotated directly: involved in, IBA (24):
dvl1a dvl1b dvl3b fzd4 fzd5 fzd9a jupa jupb pygo2 sfrp2 tcf7l1a tcf7l1b wnt1 wnt10a wnt10b wnt11f2 wnt16 wnt2 wnt4 wnt5b wnt6a wnt6b wnt7ab wnt7ba
